Disease: aspergillosis
Species: Rattus norvegicus
Database: Alliance of Genome Resources disease annotations
Description: An opportunistic mycosis that involves a spectrum of diseases of humans and animals caused by members of the genus Aspergillus infecting lungs, brain, kidney, heart, bone, eyes, sinuses, skin and gastrointestinal tract. It is a serious illnesses in people with a weakened immune system.
Identifier: DOID:13564
Synonyms: aspergilloses; infection due to Aspergillus
Parent terms: is a allergic disease; is a opportunistic mycosis; is a Fungal Lung Diseases; is a Hyalohyphomycosis
Child terms with annotated genes: invasive aspergillosis (36)
Evidence codes: IEA electronic annotation; IEP expression pattern

Associated genes (17):
- Cd209a (CD209a molecule): implicated via orthology, IEA based on CD209 (Hsa)
- Crp (C-reactive protein): marker via orthology, IEA based on CRP (Hsa)
- Cd209el1 (CD209e molecule like 1): implicated via orthology, IEA based on CD209 (Hsa)
- Ptgdr2 (prostaglandin D2 receptor 2): marker, IEP PMID:24329550
- Tlr1 (toll-like receptor 1): implicated via orthology, IEA based on TLR1 (Hsa)
- Chit1 (chitinase 1): implicated via orthology, IEA based on CHIT1 (Hsa)
- Clec1a (C-type lectin domain family 1, member A): implicated via orthology, IEA based on CLEC1A (Hsa)
- Tlr6 (toll-like receptor 6): implicated via orthology, IEA based on TLR6 (Hsa)
- Cd209al1 (CD209a molecule like 1): implicated via orthology, IEA based on CD209 (Hsa)
- Ager (advanced glycosylation end product-specific receptor): implicated via orthology, IEA based on AGER (Hsa)
- Cd209al3 (CD209a molecule like 3): implicated via orthology, IEA based on CD209 (Hsa)
- Cd209d (CD209d molecule): implicated via orthology, IEA based on CD209 (Hsa)
- Cd209e (CD209e molecule): implicated via orthology, IEA based on CD209 (Hsa)
- Il15 (interleukin 15): implicated via orthology, IEA based on IL15 (Hsa)
- Cd209c (CD209c molecule): implicated via orthology, IEA based on CD209 (Hsa)
- S100b (S100 calcium binding protein B): implicated via orthology, IEA based on S100B (Hsa)
- Clec7a (C-type lectin domain containing 7A): implicated via orthology, IEA based on CLEC7A (Hsa)

Further genes annotated to more specific terms (28):
Bpi Ccl17 Ccl2 Cftr Chia Cxcr3 Cyp2c24 Cyp2c55 Cyp2c6 Cyp2c66 Dennd1b Fgf2 Ighe Il1a Il1b Itih4 Lbp Mbl2 Plat Ptx3 RT1-B RT1-Bb RT1-Db1 RT1-Db2 Tlr4
Tlr9 Tnfrsf1a Vegfa
